ABHD12 (Homo sapiens): relations recorded in curated interaction databases

ABHD12 interacts with ACP3 (BioGRID) [PMID 28675297]; AQP3 (BioGRID) [PMID 33961781]; ATG2A (IntAct) [PMID 31412244]; ATP2A1 (BioGRID) [PMID 33961781, 34079125]; ATP2A3 (BioGRID) [PMID 33961781]; B3GALT4 (BioGRID) [PMID 33961781]; B3GAT2 (BioGRID) [PMID 33961781]; CA9 (BioGRID) [PMID 28692057]; CALR3 (BioGRID) [PMID 34079125]; CANX (BioGRID) [PMID 35271311]; CCNF (BioGRID) [PMID 36114006]; CD1A (BioGRID) [PMID 33961781]; CFTR (IntAct) [PMID 36012204]; CLEC4E (BioGRID) [PMID 33961781]; CNPY3 (BioGRID) [PMID 33961781]; CPVL (IntAct/BioGRID) [PMID 28514442, 33961781]; CXCR4 (BioGRID) [PMID 33961781]; DERL1 (BioGRID) [PMID 34079125]; DNAJB12 (BioGRID) [PMID 33957083]; DNASE1L1 (BioGRID) [PMID 33961781]; DPP9 (IntAct/BioGRID) [PMID 26186194, 28514442, 33961781]; DYRK1A (IntAct) [PMID 35914814]; ECEL1 (BioGRID) [PMID 33961781]; EGLN3 (BioGRID) [PMID 26972000]; FSTL4 (BioGRID) [PMID 33961781].
ABHD12 interacts with GP9 (BioGRID) [PMID 33961781]; GPR182 (IntAct/BioGRID) [PMID 28298427, 33961781]; HLA-DRA (BioGRID) [PMID 33961781]; HLA-DRB3 (BioGRID) [PMID 33961781]; HLA-DRB5 (BioGRID) [PMID 33961781]; HSCB (IntAct/BioGRID) [PMID 28380382]; HSD17B11 (BioGRID) [PMID 34079125]; IGHM (BioGRID) [PMID 33961781]; INS (BioGRID) [PMID 32457219]; IRAK1 (IntAct/BioGRID) [PMID 32707033]; KCNA2 (BioGRID) [PMID 33961781]; KLK15 (BioGRID) [PMID 33961781]; KRAS (IntAct/BioGRID) [PMID 30194290]; LMBR1L (BioGRID) [PMID 31073040]; LRRC59 (BioGRID) [PMID 34079125]; MAD2L2 (IntAct/BioGRID) [PMID 29656893]; MON2 (BioGRID) [PMID 33961781]; NCEH1 (BioGRID) [PMID 33961781]; NRAS (IntAct/BioGRID) [PMID 30194290]; NTRK1 (IntAct/BioGRID) [PMID 35384245]; OTULINL (BioGRID) [PMID 31056421]; PCDHB3 (BioGRID) [PMID 33961781]; PEX19 (IntAct/BioGRID) [PMID 26186194, 28514442, 33961781]; PLAC9 (BioGRID) [PMID 33961781]; PLD3 (BioGRID) [PMID 35007762].
ABHD12 interacts with PLD4 (BioGRID) [PMID 35007762]; PLD6 (BioGRID) [PMID 35007762]; PLEKHA4 (BioGRID) [PMID 31091453]; POMK (IntAct/BioGRID) [PMID 32707033]; PRKN (BioGRID) [PMID 35256949, 35509820]; PRNP (BioGRID) [PMID 36543142]; PTCH1 (BioGRID) [PMID 33961781]; RAMP3 (BioGRID) [PMID 33961781]; RPN1 (BioGRID) [PMID 34079125]; RPN2 (BioGRID) [PMID 34079125, 36168628]; SAAL1 (BioGRID) [PMID 33961781]; SEC61B (BioGRID) [PMID 32788342, 34079125]; SEC62 (BioGRID) [PMID 34079125]; SFTPC (BioGRID) [PMID 33961781]; SHISAL1 (BioGRID) [PMID 33961781]; SLC39A12 (IntAct/BioGRID) [PMID 28514442, 33961781]; SLC39A4 (IntAct/BioGRID) [PMID 26186194, 28514442, 33961781]; SLURP1 (BioGRID) [PMID 33961781]; SNCA (BioGRID) [PMID 36634849]; SPPL2B (BioGRID) [PMID 33961781]; SRSF1 (IntAct) [PMID 19116412]; ST8SIA5 (BioGRID) [PMID 33961781]; STK32C (IntAct/BioGRID) [PMID 32707033]; SYNE3 (BioGRID) [PMID 34079125]; TBC1D9B (BioGRID) [PMID 33961781].
ABHD12 interacts with TCTN2 (IntAct/BioGRID) [PMID 26638075]; TCTN3 (IntAct/BioGRID) [PMID 26638075]; TGFBR2 (BioGRID) [PMID 28443643]; TGOLN2 (BioGRID) [PMID 35696571]; TMEM106A (BioGRID) [PMID 33961781]; TRIM25 (BioGRID) [PMID 29117863]; TRIM67 (BioGRID) [PMID 36215168]; TTYH1 (BioGRID) [PMID 33961781]; UGT1A7 (BioGRID) [PMID 33961781]; UGT1A9 (BioGRID) [PMID 33961781]; VAPA (BioGRID) [PMID 34079125]; ZRANB1 (BioGRID) [PMID 35944360].